leptomeninx
Homo sapiens, Harmonizome dataset TISSUES Text-mining Tissue Protein Expression Evidence Scores

The pia mater and the arachnoid considered together as investing the brain and spinal cord. (BRENDA Tissue and Enzyme Source Ontology, BTO_0001634)

Set type: tissue
Association: protein-tissue associations from automated text-mining of biomedical literature
Measurement: association by text-mining

Genes (213):
RICTOR, SACS, TRIML1, POMGNT1, MXRA8, CARS2, RXYLT1, CRLF1, ATP10D, PTGDS, COL6A1, GFAP, NF2, EPB42, POMT2, CYS1, TAC1, CRTC3, POMT1, ALB, AQP4, GPSM2, FKTN, ADCK2, FOXC2,
SEC31A, DPEP2, PRIMA1, ZIC5, FKRP, HSF4, RPS12, DSP, BEND5, GJB2, UTRN, MAP3K9, UBE2E1, NPPA, SHROOM3, CALCA, SLC6A1, NPS, DCX, GNRH1, FOXC1, PKP4, SATB2, EPYC, NPTX1,
ZIC4, ENHO, ARVCF, AQP1, DMD, IFIT3, CRPPA, GRN, DTNB, MMP9, MMD, NONO, ITGA3, F8, FTL, COL1A2, SLC30A2, TNC, OSMR, OFD1, GJA1, DAG1, NPR3, FN1, RBFOX1,
XRCC5, ACHE, CST3, FTH1, KCNJ10, MBTPS2, PGR, BEND3, MIA, FAP, NOTCH1, GJD2, KCNJ16, ZIC3, MDM4, DPP9, CDH1, NGF, HBA2, HGD, THEM4, THBD, FOS, PKP2, DPP8,
AIF1, AKAP12, CUL5, E2F5, MGAT4C, SOX18, PDPN, CDKN2D, YARS1, TTR, OSM, FUS, MMUT, DSC2, CRNN, SPAST, CHAT, MGAT5, HBA1, PABPN1, ZIC2, ADM2, IFIT1, TCEA1, BMPR1B,
GALNS, COMT, ZIC1, CD34, COL4A1, NLRP12, IGF1, MLC1, YWHAE, HYOU1, ITGB1, TSC2, SCN1A, TRH, SLC15A1, MON1A, DSG2, MRI1, SLITRK1, PROC, NPTX2, FOXP2, WWOX, SLC7A5, KCNK9,
IRAK4, BCHE, RELN, ENO2, IDS, A4GALT, DBH, DHCR7, GRM7, MYOC, ANXA4, RORA, TNR, GJB6, TAPBP, GRM1, SKAP2, IL4R, MME, MT2A, CA12, NCAN, TECTA, PDXK, PMP22,
SOD3, IFNB1, SLC22A8, C1S, NEUROD1, HESX1, REG3A, DRD1, MKI67, NECTIN1, PRNP, TFG, AVP, PRDX2, DES, P2RX3, TMTC1, UTS2, TSC1, CDC25B, LAX1, DEFB1, PAFAH1B1, RAMP1, GAD1,
POU2F3, SCG5, SLC12A1, GCDH, NTSR2, PDSS1, NID1, G6PC1, GHRHR, KAT5, NLRP3, KRT8, MARS1
